Organism: Gallus gallus
Source: Gene Ontology annotations
Aspect: biological process
Evidence codes: IEA electronic annotation

Genes annotated directly (1):
- NTN1 (netrin 1): involved in, IEA

GO term: chemorepulsion of axon
The process in which a neuron growth cone is directed to a specific target site in response to a repulsive chemical cue.
Identifier: GO:0061643
Parent terms: is a negative chemotaxis; part of axon guidance; part of cellular response to chemical stimulus
